OMIM Gene-Disease Associations
Organism: Homo sapiens
Source: Harmonizome
Disease- or phenotype-causing gene mutations for heritable human diseases or phenotypes curated from biomedical publications

CDKL5 (epileptic encephalopathy, early infantile, 2)
DFNA43 (deafness, autosomal dominant 43)
BCAM ([blood group, lutheran null])
KRT2 (ichthyosis bullosa of siemens; Superficial epidermolytic ichthyosis (SEI) is a rare keratinopathic ichthyosis (KI; see this term) characterized by the presence of superficial blisters and erosions at birth. (Orphanet Rare Disease Ontology, Orphanet_455))
GATA3 (hypoparathyroidism, sensorineural deafness, and renal dysplasia)
MTHFR (homocystinuria due to mthfr deficiency)
RNF170 (ataxia, sensory, 1, autosomal dominant)
MEFV (familial mediterranean fever, ar)
CD19 (immunodeficiency, common variable, 3)
LMX1B (nail-patella syndrome; OMIM mapping confirmed by DO. [SN]. (Human Disease Ontology, DOID_9467))
CD3D (immunodeficiency 19)
VCP (amyotrophic lateral sclerosis 14, with or without frontotemporal dementia)
CHD2 (epileptic encephalopathy, childhood-onset)
GLM8 ({glioma susceptibility 8})
USF1 ({hyperlipidemia, familial combined, susceptibility to})
RBMX (mental retardation, x-linked syndromic, shashi type)
ICAM4 ([blood group, landsteiner-wiener])
INDX (wood neuroimmunologic syndrome)
LRP5 (van buchem disease, type 2)
ITGB3 (thrombocytopenia, neonatal alloimmune)
GDNF ({pheochromocytoma, modifier of})
PMP22 (neuropathy, recurrent, with pressure palsies)
PON1 ({coronary artery spasm 2, susceptibility to)
ABCB1 ({colchicine resistance})
COL11A2, COL2A1 (otospondylomegaepiphyseal dysplasia; An osteochondrodysplasia that results from mutations in the COL11A2 gene which results_in enlargement of the located_in epiphysis in located_in hand and located_in foot, distinct facial features, platyspondyly and hearing loss. (Human Disease Ontology, DOID_0080026))
GCK (diabetes mellitus, noninsulin-dependent, late onset)
TERT ({melanoma, cutaneous malignant, 9})
COL2A1 (czech dysplasia)
SLC4A1 ([blood group, diego])
BRAF (cardiofaciocutaneous syndrome; A syndrome characterized by unusually sparse, brittle, curly hair, macrocephaly, a prominent forehead and bi-temporal narrowing, intellectual disability, failure to thrive, congenital heart defects, short stature and skin abnormalities; it is caused by mutation in the BRAF, MAP2K1, MAP2kK2 and KRAS genes. (Human Disease Ontology, DOID_0060233))
